GO term: 1-phosphofructokinase activity
Species: Escherichia coli K-12
Database: Gene Ontology annotations
Description: Catalysis of the reaction: ATP + D-fructose 1-phosphate = ADP + D-fructose 1,6-bisphosphate.
Identifier: GO:0008662
Parent terms: is a phosphofructokinase activity
Aspect: molecular function
Evidence codes: IDA direct assay; IEA electronic annotation

Genes annotated directly (1):
- fruK (1-phosphofructokinase): enables, IDA PMID:10833389; IEA
